Organism: Canis lupus familiaris
Source: Gene Ontology annotations
Aspect: cellular component
Evidence codes: IBA biological aspect of ancestor; IEA electronic annotation

Genes annotated directly: part of, IEA (11):
- A0A8I3N4M9
- KAT2A (lysine acetyltransferase 2A)
- SGF29
- SUPT20H
- SUPT3H
- SUPT7L (SPT7 like, STAGA complex subunit gamma)
- TADA2B (transcriptional adaptor 2B)
- TAF12 (TATA-box binding protein associated factor 12)
- TAF6 (TATA-box binding protein associated factor 6)
- TAF6L (TATA-box binding protein associated factor 6 like)
- TRRAP (transformation/transcription domain associated protein)

Genes annotated directly: part of, IBA; IEA (8):
A0A8I3S383 A0A8I3RZF2 ATXN7L3 A0A8I3NBW8 TADA3 TAF10 TADA1 TAF9

Genes annotated directly: part of, IEA; IBA (5):
- A0A8I3NWS9
- A0A8I3QBV3
- A0A8I3QYB4
- ENY2 (ENY2 transcription and export complex 2 subunit)
- LOC100688271 (transcription and mRNA export factor ENY2-like)

GO term: SAGA complex
A SAGA-type histone acetyltransferase complex that deubiquitinates H2A and/or H2B. This complex is organized into several functional submodules: a structural core including the activator binding module and consisting of ADA1 or a homolog, members of the SPT and TAF protein families as well as promotor recruitment factor TRRAP/TRA1, a histone acetyltransferase (HAT) module consisting of GCN5/KAT2A or PCAF/KAT2B, ADA2, ADA3/NGG1, and SGF29 or homologues thereof, a histone deubiquitinase (DUB) module consisting of ATXN7/SGF73, ATXN7L3/SGF11, ENY2/SUS1 and USP22/UBP8 or homologues thereof, and in some taxa a splicing module consisting of SF3B3 and SF3B5 or homologues thereof (not in fungi). In budding yeast also contains Spt8 which distinguishes it from SAGA-like (SLIK) complex (GO:0046695).
Identifier: GO:0000124
Synonyms: Spt-Ada-Gcn5-acetyltransferase complex
Parent terms: is a SAGA-type complex; is a peptidase complex
